Organism: Homo sapiens
Source: miEAA, miRPathDB GO Biological process mature

microRNAs (5):
hsa-miR-145-5p, hsa-miR-182-5p, hsa-miR-199a-5p, hsa-miR-34b-5p, hsa-miR-34c-5p

microRNA set: chondrocyte differentiation involved in endochondral bone morphogenesis
